Organism: Gallus gallus
Source: Gene Ontology annotations
Aspect: molecular function
Evidence codes: IEA electronic annotation

Genes annotated directly (1):
- DCXR: enables, IEA

GO term: erythrulose reductase activity
Catalysis of the reaction: D-threitol + NADP+ = D-erythrulose + H+ + NADPH.
Identifier: GO:0047880
Parent terms: is a oxidoreductase activity, acting on the CH-OH group of donors, NAD or NADP as acceptor
